# ICD10:D35

Organism: Homo sapiens
Source: DISEASES (Jensen lab), knowledge channel; confidence from 1 to 5

Genes annotated directly (1):
- PRL (prolactin): confidence 4, AmyCo

Genes annotated directly: confidence 5, MedlinePlus (7):
SDHD, SDHA, KIF1B, RET, TMEM127, SDHB, VHL
